Organism: Mus musculus
Source: miEAA, GO Annotations indirect mature

microRNAs (17):
mmu-miR-10a-5p, mmu-miR-10b-5p, mmu-miR-1195, mmu-miR-1199-5p, mmu-miR-298-5p, mmu-miR-3064-5p, mmu-miR-3082-5p, mmu-miR-3085-3p, mmu-miR-3089-5p, mmu-miR-324-3p, mmu-miR-338-3p, mmu-miR-339-5p, mmu-miR-363-5p, mmu-miR-706, mmu-miR-709, mmu-miR-759, mmu-miR-876-5p

microRNA set: iron-sulfur cluster binding (GO:0051536)
